GO term: guanine transmembrane transport
Species: Macaca mulatta
Database: Gene Ontology annotations
Description: The process in which guanine is transported across a membrane.
Identifier: GO:1903716
Parent terms: is a guanine transport; is a purine nucleobase transmembrane transport
Aspect: biological process
Evidence codes: IEA electronic annotation

Genes annotated directly (2):
- SLC29A2 (solute carrier family 29 member 2): involved in, IEA
- SLC29A3 (solute carrier family 29 member 3): involved in, IEA
